Tensin phosphatase, C2 domain
Homo sapiens, Harmonizome dataset InterPro Predicted Protein Domain Annotations

Link: https://www.ebi.ac.uk/interpro/entry/IPR014020
Set type: protein domain
Association: protein-protein domain associations by sequence similarity to domain signatures
Measurement: association by computational motif search

Genes (8):
DNAJC6, GAK, PTEN, TNS1, TNS2, TNS3, TPTE, TPTE2
